stalled ribosome sensor activity
Canis lupus familiaris, Gene Ontology annotations

A molecule that recognizes stalled ribosomes and initiates a signaling response.

Identifier: GO:0170011
Parent terms: is a molecular sensor activity
Aspect: molecular function
Evidence codes: IEA electronic annotation

Genes annotated directly (1):
- GCN1 (GCN1 activator of EIF2AK4): enables, IEA
